increased diameter of long bones
Mus musculus, Mouse Genome Informatics, Mammalian Phenotype annotations of single-gene genotypes

increased width of the cross-sectional distance that extends from one lateral edge of a long bone, through its center and to the opposite lateral edge

Identifier: MP:0008151
Synonyms: increased periosteal diameter of long bones; thick long bones
Parent terms: is a abnormal long bone morphology
Child terms with annotated genes: increased diameter of femur (11); increased diameter of fibula (5); increased diameter of humerus (7); increased diameter of radius (5); increased diameter of tibia (7); increased diameter of ulna (5)

Genes whose perturbation gives this phenotype (22):
- Phex (phosphate regulating endopeptidase homolog, X-linked): Phex<Hyp-2J>/Y PMID:15029877; Phex<Hyp-Duk>/Y PMID:15029877; Phex<Hyp>/Y PMID:15029877
- Rbl1 (RB transcriptional corepressor like 1): Rbl1<tm1Tyj>/Rbl1<tm1Tyj> PMID:8682294
- Tnfrsf11a (tumor necrosis factor receptor superfamily, member 11a, NFKB activator): Tnfrsf11a<tm1Imx>/Tnfrsf11a<tm1Imx> PMID:10500098
- Gusb (glucuronidase, beta): Gusb<tm1Sly>/Gusb<tm1Sly> PMID:12403825; Gusb<tm2Sly>/Gusb<tm2Sly> PMID:12403825; Gusb<tm3Sly>/Gusb<tm3Sly> PMID:12403825
- Col2a1 (collagen, type II, alpha 1): Col2a1<Lpk>/Col2a1<Lpk> PMID:22028304; Col2a1<tm1Dshh>/Col2a1<tm1Dshh> PMID:24475193; Col2a1<mc13>/Col2a1<mc13> PMID:25541700
- Ids (iduronate 2-sulfatase): Ids<tm1Muen>/Y PMID:17876721
- Col11a1 (collagen, type XI, alpha 1): Col11a1<cho>/Col11a1<cho> PMID:4100752
- Dmp1 (dentin matrix protein 1): Dmp1<tm1Mis>/Dmp1<tm1Mis> PMID:14514755
- Prickle1 (prickle planar cell polarity protein 1): Prickle1<tm1.2Asw>/Prickle1<tm1.2Asw> PMID:25190059
- Fgfr3 (fibroblast growth factor receptor 3): Fgfr3<tm4.1Cxd>/Fgfr3<+> PMID:11406607; Fgfr3<tm4.1Cxd>/Fgfr3<+> PMID:10861287
- Pthlh (parathyroid hormone-like peptide): Pthlh<tm1Hmk>/Pthlh<tm1Hmk> PMID:8314082
- Tnfrsf11b (tumor necrosis factor receptor superfamily, member 11b (osteoprotegerin)): Tnfrsf11b<tm1Eac>/Tnfrsf11b<tm1Eac> PMID:11160187
- Chst11 (carbohydrate sulfotransferase 11): Chst11<Gt(PT-1)1Wran>/Chst11<Gt(PT-1)1Wran> PMID:16079159
- Slc10a7 (solute carrier family 10 (sodium/bile acid cotransporter family), member 7): Slc10a7<tm1a(EUCOMM)Hmgu>/Slc10a7<tm1a(EUCOMM)Hmgu> PMID:30082715
- Thra (thyroid hormone receptor alpha): Thra<tm1Syc>/Thra<+> PMID:24914936
- Cnn1 (calponin 1): Cnn1<tm1Tkhi>/Cnn1<tm1Tkhi> PMID:9893025
- Sfrp4 (secreted frizzled-related protein 4): Sfrp4<tm1.1Lex>/Sfrp4<tm1.1Lex> PMID:27355534; Sfrp4<tm1.1Blan>/Sfrp4<tm1.1Blan> PMID:27355534
- Tnfsf11 (tumor necrosis factor (ligand) superfamily, member 11): Tnfsf11<tm1Pngr>/Tnfsf11<tm1Pngr> PMID:9950424
- Acp5 (acid phosphatase 5, tartrate resistant): Acp5<tm1Ahdm>/Acp5<tm1Ahdm> PMID:8898228
- Cdkn1c (cyclin dependent kinase inhibitor 1C): Cdkn1c<tm1Sje>/Cdkn1c<tm1Sje> PMID:9144284
- Gy (gyro deletion region): Gy/Y PMID:15029877; Gy/Y PMID:3460077
- Hspg2 (perlecan (heparan sulfate proteoglycan 2)): Hspg2<tm1Rdgr>/Hspg2<tm1Rdgr> PMID:17213231

Further genes annotated to more specific terms (16):
- Ank (progressive ankylosis)
- Cd44 (CD44 antigen)
- Ctsk (cathepsin K)
- Cxxc5 (CXXC finger 5)
- Fgf9 (fibroblast growth factor 9)
- Gli3 (GLI-Kruppel family member GLI3)
- Hoxa11 (homeobox A11)
- Idua (iduronidase, alpha-L)
- Lrp4 (low density lipoprotein receptor-related protein 4)
- Nbr1 (NBR1, autophagy cargo receptor)
- Npr2 (natriuretic peptide receptor 2)
- Pkdcc (protein kinase domain containing, cytoplasmic)
- Socs2 (suppressor of cytokine signaling 2)
- Tba
- Tent5a (terminal nucleotidyltransferase 5A)
- Zbtb16 (zinc finger and BTB domain containing 16)
